# PC(14:0/20:1(11Z))

Organism: Homo sapiens
Source: Harmonizome dataset HMDB Metabolites of Enzymes
Set type: metabolite
Association: protein-metabolite associations by manual literature curation
Measurement: association by literature curation

Genes (77):
- PITPNA (phosphatidylinositol transfer protein alpha)
- ATP8B4 (ATPase phospholipid transporting 8B4 (putative))
- PLSCR4 (phospholipid scramblase 4)
- CHKA (choline kinase alpha)
- PLD6 (phospholipase D family member 6)
- PTDSS1 (phosphatidylserine synthase 1)
- PEMT (phosphatidylethanolamine N-methyltransferase)
- APOA5 (apolipoprotein A5)
- PEBP4 (phosphatidylethanolamine binding protein 4)
- ATP8B2 (ATPase phospholipid transporting 8B2)
- LYPLA1 (lysophospholipase 1)
- PLA2G4A (phospholipase A2 group IVA)
- CLC (Charcot-Leyden crystal galectin)
- PLB1 (phospholipase B1)
- LPCAT2 (lysophosphatidylcholine acyltransferase 2)
- PLA2G6 (phospholipase A2 group VI)
- PLA2G2E (phospholipase A2 group IIE)
- LYPLA2 (lysophospholipase 2)
- PLSCR5 (phospholipid scramblase family member 5)
- ATP11C (ATPase phospholipid transporting 11C (ATP11C blood group))
- PLD1 (phospholipase D1)
- PLCD3 (phospholipase C delta 3)
- ATP11B (ATPase phospholipid transporting 11B (putative))
- PCTP (phosphatidylcholine transfer protein)
- PLSCR3 (phospholipid scramblase 3)
- PLTP (phospholipid transfer protein)
- ATP11A (ATPase phospholipid transporting 11A)
- ATP8A2 (ATPase phospholipid transporting 8A2)
- PLSCR2 (phospholipid scramblase 2)
- ATP10B (ATPase phospholipid transporting 10B (putative))
- SCGB1A1 (secretoglobin family 1A member 1)
- ATP8A1 (ATPase phospholipid transporting 8A1)
- LCAT (lecithin-cholesterol acyltransferase)
- PLA2G1B (phospholipase A2 group IB)
- PLA2G2C (phospholipase A2 group IIC)
- MOGAT2 (monoacylglycerol O-acyltransferase 2)
- PLA2G2D (phospholipase A2 group IID)
- PLA2G2F (phospholipase A2 group IIF)
- PLA2G15 (phospholipase A2 group XV)
- CEPT1 (choline/ethanolamine phosphotransferase 1)
- PLA2G12A (phospholipase A2 group XIIA)
- PLSCR1 (phospholipid scramblase 1)
- ATP9A (ATPase phospholipid transporting 9A)
- PITPNM1 (phosphatidylinositol transfer protein membrane associated 1)
- PITPNM2 (phosphatidylinositol transfer protein membrane associated 2)
- PLA2G12B (phospholipase A2 group XIIB)
- PNPLA6 (patatin like domain 6, lysophospholipase)
- LPCAT1 (lysophosphatidylcholine acyltransferase 1)
- PITPNM3 (PITPNM family member 3)
- PLA2G10 (phospholipase A2 group X)
- ARFGAP1 (ARF GTPase activating protein 1)
- PCYT1A (phosphate cytidylyltransferase 1A, choline)
- BDH1 (3-hydroxybutyrate dehydrogenase 1)
- PLD2 (phospholipase D2)
- PLA2G4E (phospholipase A2 group IVE)
- ATP8B3 (ATPase phospholipid transporting 8B3)
- LRAT (lecithin retinol acyltransferase)
- PLA2G4D (phospholipase A2 group IVD)
- PLA2G4F (phospholipase A2 group IVF)
- PLA2G4C (phospholipase A2 group IVC)
- PLA2G4B (phospholipase A2 group IVB)
- SGMS1 (sphingomyelin synthase 1)
- PCYT1B (phosphate cytidylyltransferase 1B, choline)
- LPCAT3 (lysophosphatidylcholine acyltransferase 3)
- PLD3 (phospholipase D family member 3)
- PLA2G5 (phospholipase A2 group V)
- ATP10D (ATPase phospholipid transporting 10D (putative))
- SGMS2 (sphingomyelin synthase 2)
- CHPT1 (choline phosphotransferase 1)
- PLA2G2A (phospholipase A2 group IIA)
- PEBP1 (phosphatidylethanolamine binding protein 1)
- PLD4 (phospholipase D family member 4)
- ABCB4 (ATP binding cassette subfamily B member 4)
- ATP10A (ATPase phospholipid transporting 10A (putative))
- PITPNB (phosphatidylinositol transfer protein beta)
- ATP8B1 (ATPase phospholipid transporting 8B1)
- PLA2G3 (phospholipase A2 group III)

Link: http://www.hmdb.ca/metabolites/HMDB07879
